Organism: Mus musculus
Source: miEAA, GO Annotations indirect mature

microRNAs (9):
mmu-miR-106a-5p, mmu-miR-125b-5p, mmu-miR-135a-5p, mmu-miR-15a-5p, mmu-miR-16-5p, mmu-miR-17-5p, mmu-miR-200b-3p, mmu-miR-20a-5p, mmu-miR-541-5p

microRNA set: positive regulation of G protein-coupled receptor internalization (GO:1904022)
